Organism: Schizosaccharomyces pombe
Source: PomBase single-locus phenotype annotations

Genes whose perturbation gives this phenotype (5):
- dcr1 (dicer): dcr1delta (deletion, cell growth assay) PMID:27738016
- puf2 (pumilio family RNA-binding protein Puf2): puf2delta (deletion, cell growth assay) PMID:32071154
- puf3 (pumilio family RNA-binding protein Puf3): puf3delta (deletion, cell growth assay) PMID:32071154
- puf1 (RNA-binding protein): puf1delta (deletion, cell growth assay) PMID:32071154
- puf4 (RNA-binding protein): puf4delta (deletion, cell growth assay) PMID:32071154

Phenotype: delayed G0 to G1 transition
A cellular process phenotype in which the G0 to G1 transition begins later than normal.
Identifier: FYPO:0000429
Synonyms: delayed exit from cell quiescence; delayed exit from G0; delayed G0/G1 transition
Parent terms: is a abnormal G0 to G1 transition
